# phosphatidylserine biosynthesis I

Organism: Homo sapiens
Source: HumanCyc, ConsensusPathDB

Genes (1):
- PTDSS1 (phosphatidylserine synthase 1)
